Fatty Liver, Alcoholic
Homo sapiens, DisGeNET, all sources

UMLS: C0015696
Class: Disease or Syndrome

Score 0.3 or more (3):
PPARA, CYP2E1, SOD1

Score 0.1 to 0.3 (54):
- SIRT1 (sirtuin 1)
- IL6 (interleukin 6)
- PPARG (peroxisome proliferator activated receptor gamma)
- ADIPOQ (adiponectin, C1Q and collagen domain containing)
- DGAT2 (diacylglycerol O-acyltransferase 2)
- ABCA1 (ATP binding cassette subfamily A member 1)
- ACACA (acetyl-CoA carboxylase alpha)
- ACACB (acetyl-CoA carboxylase beta)
- ADK (adenosine kinase)
- ALDH2 (aldehyde dehydrogenase 2 family member)
- APOB (apolipoprotein B)
- APOE (apolipoprotein E)
- CAT (catalase)
- ABCC2 (ATP binding cassette subfamily C member 2)
- CPS1 (carbamoyl-phosphate synthase 1)
- CRP (C-reactive protein)
- CTSB (cathepsin B)
- NQO1 (NAD(P)H quinone dehydrogenase 1)
- G6PC1 (glucose-6-phosphatase catalytic subunit 1)
- GCK (glucokinase)
- HSPA5 (heat shock protein family A (Hsp70) member 5)
- IL1B (interleukin 1 beta)
- IL10 (interleukin 10)
- IL13RA2 (interleukin 13 receptor subunit alpha 2)
- IL18 (interleukin 18)
- INSIG1 (insulin induced gene 1)
- INSR (insulin receptor)
- LDLR (low density lipoprotein receptor)
- LEP (leptin)
- LGALS3 (galectin 3)
- LRP6 (LDL receptor related protein 6)
- MC4R (melanocortin 4 receptor)
- NFKB1 (nuclear factor kappa B subunit 1)
- OPA1 (OPA1 mitochondrial dynamin like GTPase)
- OTC (ornithine transcarbamylase)
- SERPINE1 (serpin family E member 1)
- SERPINF1 (serpin family F member 1)
- PLAU (plasminogen activator, urokinase)
- PTEN (phosphatase and tensin homolog)
- PTGS2 (prostaglandin-endoperoxide synthase 2)
- RELA (RELA proto-oncogene, NF-kB subunit)
- SOD2 (superoxide dismutase 2)
- STAT4 (signal transducer and activator of transcription 4)
- SUOX (sulfite oxidase)
- TXN (thioredoxin)
- UCP2 (uncoupling protein 2)
- IKBKG (inhibitor of nuclear factor kappa B kinase regulatory subunit gamma)
- ABCC3 (ATP binding cassette subfamily C member 3)
- MFN2 (mitofusin 2)
- PEMT (phosphatidylethanolamine N-methyltransferase)
- PPARGC1A (PPARG coactivator 1 alpha)
- SLC27A4 (solute carrier family 27 member 4)
- FIS1 (fission, mitochondrial 1)
- HAMP (hepcidin antimicrobial peptide)

Score below 0.1, mostly text-mined (37):
- MTTP (microsomal triglyceride transfer protein)
- LPIN1 (lipin 1)
- AFP (alpha fetoprotein)
- APRT (adenine phosphoribosyltransferase)
- CCR5 (C-C motif chemokine receptor 5)
- CNR1 (cannabinoid receptor 1)
- CYP1A2 (cytochrome P450 family 1 subfamily A member 2)
- DDIT3 (DNA damage inducible transcript 3)
- ESRRG (estrogen related receptor gamma)
- HFE (homeostatic iron regulator)
- HIF1A (hypoxia inducible factor 1 subunit alpha)
- HLA-A (major histocompatibility complex, class I, A)
- HLA-B (major histocompatibility complex, class I, B)
- IL1RN (interleukin 1 receptor antagonist)
- MFAP1 (microfibril associated protein 1)
- ROS1 (ROS proto-oncogene 1, receptor tyrosine kinase)
- S100A8 (S100 calcium binding protein A8)
- SERPINB3 (serpin family B member 3)
- SERPINB4 (serpin family B member 4)
- SCD (stearoyl-CoA desaturase)
- SPP1 (secreted phosphoprotein 1)
- SREBF1 (sterol regulatory element binding transcription factor 1)
- STK11 (serine/threonine kinase 11)
- TGFB1 (transforming growth factor beta 1)
- TLR4 (toll like receptor 4)
- TNF (tumor necrosis factor)
- CNBP (CCHC-type zinc finger nucleic acid binding protein)
- NR0B2 (nuclear receptor subfamily 0 group B member 2)
- NAMPT (nicotinamide phosphoribosyltransferase)
- ATF6 (activating transcription factor 6)
- FGF21 (fibroblast growth factor 21)
- SLC17A5 (solute carrier family 17 member 5)
- NPC1L1 (NPC1 like intracellular cholesterol transporter 1)
- P4HTM (prolyl 4-hydroxylase, transmembrane)
- MIR155 (microRNA 155)
- MIR203A (microRNA 203a)
- MIR217 (microRNA 217)
